Organism: Homo sapiens
Source: Harmonizome dataset NURSA Protein Complexes
Set type: protein complex
Association: protein-protein complex associations by identification of protein in complex recovered using IP-MS
Measurement: protein complex by immuno-precipitation followed by mass spectrometry

Genes (119):
ACACA, ACTB, ACTL6A, AGAP3, ALYREF, BLOC1S4, C4A, CCT2, CCT3, CCT4, CDC5L, CLIP1, COASY, CPSF6, CPSF7, DBT, DCD, DDX5, DLAT, DLD, DLST, DPYSL2, EEF1A1, EEF1G, EFTUD2,
EXOSC10, EXOSC6, EXOSC9, FAM184A, FLNA, FUBP1, GATAD2B, GTF2I, GTF3C3, HDAC1, HNRNPH1, HNRNPK, HNRNPM, HNRNPU, HRNR, HSP90AA1, HSP90AB1, HSPA1A, HSPA1L, HSPA5, HSPA6, HSPA8, HSPB1, KARS1, KDM1A,
KHDRBS1, KIAA1958, KPNB1, LMNA, MAD1L1, MCCC1, MCCC2, MID1IP1, MSL2, MTA2, MYL6, NMNAT1, NONO, NUCLEOLIN, NUDT21, NUMA1, OGDH, P3H1, PARP1, PCBP1, PCBP2, PCCA, PCCB, PDHX, PIH1D1,
POLDIP3, POLR2E, PRDX1, PRPF4, RAB37, RAB3GAP1, RACGAP1, RANBP2, RANGAP1, RARS1, RBM39, RCOR1, RFC2, RFC3, RFC5, RPAP3, RPL7, RPLP0, RPS3, RPS4X, RPS8, RUVBL1, RUVBL2, SF3A1, SF3B2,
SF3B3, SFPQ, SMARCE1, SOX13, SRP9, SYNCRIP, TARDBP, TOP2A, TOP2B, TPR, TRIM21, TUBA1C, TUBB, TUBB3, TUBB4B, URI1, VIM, XPO1, ZMYM2

Set: BL9484 (EYA2)
